Organism: Homo sapiens
Source: ChEA3 tissue library, breast
Content: genes co-expressed with the factor in samples of this tissue

Co-expressed genes (300):
RP11-536P16.4, RNASEH1P1, LVRN, ABCB10P4, AC126365.1, NAA11, IGHVII-44-2, CD44, HPRT1P1, COX7B2, ABCB10P3, GTSF1, CTD-2015B23.2, RP11-420O16.2, RAG1, IGHV3-42, IGHVIII-38-1, NBEAP1, RP11-697E23.1, RP11-244B22.7, RP11-32B5.2, FBXO3, SOHLH2, ZNF280A, CCNB3,
RP11-467L19.6, HSP90B1, DPPA2, OLR1, RP1-97D16.1, DDX53, PDIA3, HOMER2P1, PRKRA, MAGEA9, SUMO1P1, SPANXD, UGT1A10, AC087499.7, RP11-124G5.1, RP11-529J17.5, CWC22, IGHV7-40, BMAL2, UPK1B, APIP, SQSTM1P1, DDX43P1, GDA, SINHCAF,
PPP4R3C, ZNF132, TMEM52B, ARB2BP, OR7E156P, RP1-273G13.2, RRAS2, TRIM44, COPB1, ADAM20P3, RP11-443P15.2, CNTN5, OVCH1, RP11-114H23.3, OSTN, GIPC2, AC005336.4, OR2M1P, IGHV3-36, PHEX, RP11-703I16.2, LIN9, CDH18, CDKL2, DDIT4L,
PSMA1, UGT1A2P, CAT, USP24P1, RP11-483E23.3, PDHX, LCE3C, RP11-810K23.9, AC087499.9, ZNF861P, FRG1FP, PTPN20CP, RBAK-RBAKDN, RP11-12N13.1, PITX2, RP11-173E2.1, EHF, NIPA1, DNAH8, UCHL1, OR7E104P, RP11-536P16.3, OR56A3, NUTF2P8, IGHV1-45,
CALB1, HDGFL1, RP11-408E5.6, RP11-137P24.5, OR10AD1, OR4C1P, RPSAP57, AC018717.2, RP11-679I18.4, CTC-479C5.6, TAAR6, RP11-3L10.3, RP11-419L9.1, RP11-405F3.2, CFAP144P2, MBD3L4, FAM25EP, RP11-97O12.3, CYCSP6, ATP6V0E1P2, OR8A2P, OR5M2P, XTBD1P2, PPFIBP1, KHDC1P1,
MTND4LP24, FAM90A11, HNRNPA1P20, OR10C1, IHH, MTCO1P35, CEACAMP6, GSTA10P, FAM181A, MLNR, FBLL1, OR6D1P, LYZL1, CXADRP2, SHISA6, OR5AU1, A3GALT2, RP11-49K24.5, HNRNPA1P35, MAGEB18, PROP1, OR5P3, RP11-710E1.1, PRAMEF8, HNRNPA1P2,
HES3, OR7E66P, GSX2, RPS3P7, SLC32A1, AC023908.1, RP11-18B16.1, OR1N2, CCNE1, GPX5, UCN3, BHLHA9, LONRF2P2, SLC25A45, OR10R3P, RP11-941H19.1, MBD3L3, PRSS3P3, GDF6, RP4-631H13.5, PSMC1P4, AC015922.5, RPL5P7, PNMA6A, RPL12P10,
RP1-292L20.2, ZNHIT1P1, CD59, OR4C49P, SDHD, NXF3, STEAP1B, OR7E83P, XXBAC-B33L19.15, DDIAS, OR8A3P, ZNF544, OR8G5, ZIC3, AE000658.25, RP11-790I12.6, CDK7P1, IQCC, HNRNPA3P7, UBE3A, OR6C1, OR2L5, RP3-465N24.5, CRTC2, RP11-536P16.8,
RP11-107G24.3, STRN, INO80B, ZNF614, MAB21L1, RP11-812D23.1, OR51B5, CNOT6LP1, HAUS2, AC007394.3, SMPD4P2, FRG1CP, AL109923.1, GIT2, OR8B9P, TRBV12-3, CH17-184J24.1, PPP2R1B, RP11-693J15.3, KIF5A, RP11-331O9.2, CRIPTOP5, MED21, PRAMEF22, HNRNPA1P51,
HNRNPA1P4, RP11-64K12.1, U40455.1, DSCC1, VDR, SYNDIG1, AADACP1, DUXAP8, OR6E1P, DUS2, RP11-19N8.2, CAPRIN1, RP11-851M3.1, HHATL, GNA13, RP11-158I3.1, TMEM200A, HOXA2, NCKAP1, RP11-53I6.1, FAR1, OR7E41P, SPATA31A1, LRRC38, SPMIP3,
RP11-10G12.2, MRGPRE, DLG1, RP11-603B24.1, NACAP7, ITCH, RP11-565J7.1, RP11-22C11.1, DNM1L, TSLIG2, MSANTD2P1, SUCLA2, RP11-64D22.5, RP11-5A11.1, KRT8P43, MARK1, FKBP4P6, OR4A1P, CTD-2224J9.8, CYP11B1, CTDSPL2, RP11-500M8.6, MTND1P28, GLRX3, TRAM1L1,
TRIM62, SLC6A13, MTND3P20, OR52M1, SPCS2P3, PRAMEF6, AP3S1, RBM22P6, MRPL49P2, RP11-388K12.3, IFNA7, SNX6P1, RP11-163O19.8, HIGD1B, PTH2R, NAA20, EID2B, HNRNPLP1, MYH7B, CRNN, CTRB1, TBC1D31, COCH, FOXQ1, AGPS

Transcription factor: DPRX (divergent-paired related homeobox)
